# Progesterone

Organism: Homo sapiens
Source: Harmonizome dataset CTD Gene-Chemical Interactions
Set type: chemical
Association: gene-chemical associations by manual literature curation
Measurement: association by literature curation

A C21-steroid hormone in which a pregnane skeleton carries oxo substituents at positions 3 and 20 and is unsaturated at C(4)-C(5). As a hormone, it is involved in the female menstrual cycle, pregnancy and embryogenesis of humans and other species. (Chemical Entities of Biological Interest Ontology, CHEBI_17026)

Genes (336):
ALB, COL3A1, PDGFRA, DHRS3, NOS3, MCM6, CYP27A1, BMP4, CYP2E1, SERPINE1, IRS1, SEMA3B, PAEP, F2RL3, ABCG5, SERPINA6, IGFBP3, HSD3B2, C3, AKR1C4, F2, PTGER2, HMOX1, NCOA1, DEFA3,
C5AR2, SFN, SOD3, CDKN1A, H4C16, SHC1, CRH, VPS54, CST8, RAF1, IL10, SRD5A2, MYC, IL12A, CGB3, CHRNA4, IRS2, PLAUR, CALR, GDF9, IGF1R, ZNF366, IL12B, MKI67, EIF4EBP1,
ITGA1, AHR, IL4, LGALS1, MMP3, AREG, RELA, CHEK1, HMGB1, PRKCE, PAPPA, AKAP12, CYP3A4, PHB1, SRD5A1, CKS1B, IGFBP1, NQO1, CDK2, DEK, WT1, PTGR1, PNOC, KCNMA1, OVGP1,
NR3C1, JUN, PCNA, SLC23A2, TNF, SLC22A9, SOD1, IL17A, IGFBP2, MAPT, ABCG8, CTNNB1, NMU, IL11, CXCL8, CYP2C19, CASP3, TP53, CYP19A1, PRKAA1, FOXO1, SOD2, ABCB1, GABRA4, RARRES2,
NOS2, PGRMC1, F3, BAX, SLC9A1, ORM1, STAT5B, PTGER3, EGF, BCL2L1, MCM4, TLR9, CX3CL1, NFKBIA, BMP7, NR5A1, FGF9, ABCC2, CHAT, AQP1, RB1, AKR1D1, PTGER4, NCOA2, RETN,
TLR4, HSD17B10, NR1I3, LHB, INHA, SLC22A1, GABRP, CALB1, CXCL10, AKR1C1, TLR2, PRL, ATP1A1, VEGFA, CD80, MMP2, MMP14, IL6, PER1, INSR, LEP, MAPK3, MCM2, ACAN, ADAMTS1,
HLA-G, MAPK8, CCN2, LGALS3, F2R, LEPR, PTGER1, VCAM1, STAT3, SLC22A24, MMP1, TAC1, CASP8, DKK1, LPL, COL6A3, AIF1, CHRNB2, ADCYAP1R1, NOS1, GFAP, AFP, INHBA, CD86, NRG1,
SCNN1A, GSK3B, CXCL1, POMC, APP, SCARB1, SLC5A2, IFNG, GH1, GNRH1, ADCYAP1, S100G, SLC1A1, KISS1, CXCL2, SKP2, MTOR, NR1I2, MAP2, IRAK4, NR5A2, ORM2, MAPK1, BCL2, MC2R,
MMP7, CHRNA5, ABCG2, TH, PROK1, IGF1, NGF, SOX10, HCRT, IL2, VIP, STAR, ITGAM, PRKCA, ADIPOQ, ICAM1, RRM2, NR0B1, BMP15, ACTA2, CEBPB, AGRN, HSPA1A, NR4A1, GJB2,
ESR2, MCM7, EGR2, SMAD3, PIBF1, COX4I1, CHRM1, HSD3B1, HSD11B1, MPO, AKT1, GABRD, FSHB, KCNH2, SCNN1B, FOXP3, ELOVL6, AVP, CD3E, FST, HNF4A, NOG, BDNF, MATK, SHBG,
CYP1A1, IRAK2, SMAD2, GNAS, GSTA1, NPPC, CCND1, NR3C2, AICDA, CDT1, KCNA5, CRHR1, IL1B, SLC5A8, AQP5, BMP2, DDIT3, MCM3, GNAI3, CCL5, EDN1, NTF3, SCNN1G, CFTR, NPY,
P2RX3, GJA1, CCNA2, COMT, HOXA10, STAT5A, NFKB1, SEMA3F, SLC2A1, AGT, CDKN1B, FAAH, NAMPT, PSEN1, GPT, FOS, TGFB1, RPS6KB1, SLC26A1, HSD17B2, CYP1B1, MUC1, FZR1, PGR, CHRM3,
ALPL, PRKCD, MMP9, WNT4, BMP6, ATP5F1B, SULT1E1, MAPK14, CGA, CAMP, GABRB1, LIF, EGFR, CCL2, IL6R, ADM, GSTA3, CYP46A1, DEFA1, CYP11A1, HSD11B2, CALCA, AKR1C2, ESR1, ID1,
PRKD1, NPC1, AR, CYP17A1, SLC22A3, PRKCZ, CYP21A2, AKR1C3, GRB2, ABCB11, XPNPEP2

Link: http://ctdbase.org/detail.go?type=chem&acc=D011374
